GO term: pseudouridine synthase activity
Species: Xenopus laevis
Database: Gene Ontology annotations
Description: Catalysis of the reaction: a uridine in RNA = a pseudouridine in RNA. Conversion of uridine in an RNA molecule to pseudouridine by rotation of the C1'-N-1 glycosidic bond of uridine in RNA to a C1'-C5.
Identifier: GO:0009982
Parent terms: is a intramolecular transferase activity
Child terms with annotated genes: tRNA pseudouridine synthase activity (3)
Aspect: molecular function
Evidence codes: IEA electronic annotation; ISS sequence or structural similarity

Genes annotated directly (1):
- pus10.S (pseudouridine synthase 10 S homeolog): enables, IEA; ISS (part of tRNA pseudouridine synthesis; occurs in cytoplasm)

Genes annotated directly: enables, IEA (12):
- rpusd4.L (RNA pseudouridylate synthase domain containing 4 L homeolog)
- pus7l.L (pseudouridine synthase 7 like L homeolog)
- pusl1.L (pseudouridine synthase like 1 L homeolog)
- pus3.L (pseudouridine synthase 3 L homeolog)
- dkc1.L (dyskeratosis congenita 1, dyskerin L homeolog)
- rpusd2.L (RNA pseudouridylate synthase domain containing 2 L homeolog)
- rpusd3.S (RNA pseudouridine synthase D3 S homeolog)
- pus1.S (pseudouridylate synthase 1 S homeolog)
- trub2.L (TruB pseudouridine (psi) synthase family member 2 L homeolog)
- pus7.L (pseudouridine synthase 7 L homeolog)
- rpusd1.L (RNA pseudouridine synthase domain containing 1 L homeolog)
- pus1.L (pseudouridylate synthase 1 L homeolog)
